GO term: ventricular cardiac muscle tissue morphogenesis
Species: Xenopus tropicalis
Database: Gene Ontology annotations
Description: The process in which the anatomical structures of cardiac ventricle muscle is generated and organized.
Identifier: GO:0055010
Synonyms: cardiac ventricle muscle morphogenesis; ventricular heart muscle morphogenesis
Parent terms: is a cardiac muscle tissue morphogenesis; part of cardiac ventricle morphogenesis; part of ventricular cardiac muscle tissue development
Aspect: biological process
Evidence codes: IBA biological aspect of ancestor

Genes annotated directly (1):
- mybpc3 (myosin binding protein C3): involved in, IBA
